Organism: Drosophila melanogaster
Source: Gene Ontology annotations
Aspect: molecular function
Evidence codes: IBA biological aspect of ancestor; IEA electronic annotation; IMP mutant phenotype

Genes annotated directly (1):
- mmy (mummy): enables, IMP PMID:16793242; IEA; IBA

GO term: UDP-N-acetylglucosamine diphosphorylase activity
Catalysis of the reaction: N-acetyl-alpha-D-glucosamine 1-phosphate + UTP = diphosphate + UDP-N-acetyl-alpha-D-glucosamine.
Identifier: GO:0003977
Synonyms: UDP-N-acetylglucosamine pyrophosphorylase activity
Parent terms: is a uridylyltransferase activity
